microRNA set: L-allo-threonine aldolase activity (GO:0008732)
Species: Mus musculus
Database: miEAA, GO Annotations indirect mature

microRNAs (1):
- mmu-miR-30e-5p
